Set: pointed-end actin filament capping
Species: Homo sapiens
Database: Harmonizome dataset GO Biological Process Annotations 2015
Description: The binding of a protein or protein complex to the pointed (or minus) end of an actin filament, thus preventing the addition, exchange or removal of further actin subunits. (Gene Ontology, GO_0051694)
Link: http://amigo.geneontology.org/amigo/term/GO:0051694
Set type: biological process

Genes (7):
LMOD1, LMOD2, LMOD3, TMOD1, TMOD2, TMOD3, TMOD4
